Organism: Mus musculus
Source: singleCellBase
Tissue: Breast

Markers, PMID 30042390 (2):
Csf3r, Ptprc

Cell type: Neutrophils, Breast
Papers: Targeting stromal remodeling and cancer stem cell plasticity overcomes chemoresistance in triple negative breast cancer
